Organism: Homo sapiens
Source: Harmonizome dataset dbGAP Gene-Trait Associations
Set type: trait
Association: gene-trait associations curated from genetic association studies
Measurement: genetic association by data aggregation from genome-wide association and other genetic association studies

Genes (86):
- MSH5 (mutS homolog 5)
- STAT4 (signal transducer and activator of transcription 4)
- TNXB (tenascin XB)
- HLA-DQA1 (major histocompatibility complex, class II, DQ alpha 1)
- ITGAM (integrin subunit alpha M)
- DXO (decapping exoribonuclease)
- WHR1 (winged helix repair factor 1)
- ZBTB12 (zinc finger and BTB domain containing 12)
- C2 (complement C2)
- TNPO3 (transportin 3)
- TNFAIP3 (TNF alpha induced protein 3)
- CFB (complement factor B)
- TSBP1 (testis expressed basic protein 1)
- BTNL2 (butyrophilin like 2)
- BAG6 (BAG cochaperone 6)
- PRRC2A (proline rich coiled-coil 2A)
- CSNK2B (casein kinase 2 beta)
- GPANK1 (G-patch domain and ankyrin repeats 1)
- RASGRP3 (RAS guanyl releasing protein 3)
- HLA-DQB2 (major histocompatibility complex, class II, DQ beta 2)
- NOTCH4 (notch receptor 4)
- MUCL3 (mucin like 3)
- VARS2 (valyl-tRNA synthetase 2, mitochondrial)
- TCF19 (transcription factor 19)
- WDFY4 (WDFY family member 4)
- LRRC18 (leucine rich repeat containing 18)
- ETS1 (ETS proto-oncogene 1, transcription factor)
- SLC15A4 (solute carrier family 15 member 4)
- DHFRP2 (dihydrofolate reductase pseudogene 2)
- ITGAX (integrin subunit alpha X)
- ZSCAN31 (zinc finger and SCAN domain containing 31)
- BTN2A1 (butyrophilin subfamily 2 member A1)
- HLA-DQA2 (major histocompatibility complex, class II, DQ alpha 2)
- HLA-DRB9 (major histocompatibility complex, class II, DR beta 9 (pseudogene))
- HLA-DRA (major histocompatibility complex, class II, DR alpha)
- PHRF1 (PHD and ring finger domains 1)
- BTN3A2 (butyrophilin subfamily 3 member A2)
- BANK1 (B cell scaffold protein with ankyrin repeats 1)
- UBQLN1P1 (ubiquilin 1 pseudogene 1)
- C6orf15 (chromosome 6 open reading frame 15)
- PSORS1C1 (psoriasis susceptibility 1 candidate 1)
- ZSCAN12P1 (zinc finger and SCAN domain containing 12 pseudogene 1)
- HCG18 (HLA complex group 18)
- TNIP1 (TNFAIP3 interacting protein 1)
- H1-5 (H1.5 linker histone, cluster member)
- EHMT2 (euchromatic histone lysine methyltransferase 2)
- PGBD1 (piggyBac transposable element derived 1)
- PXK (PX domain containing serine/threonine kinase like)
- AFF1 (ALF transcription elongation factor 1)
- OR12D3 (olfactory receptor family 12 subfamily D member 3)
- ELF1 (E74 like ETS transcription factor 1)
- GPSM3 (G protein signaling modulator 3)
- ABCF1 (ATP binding cassette subfamily F member 1)
- ZSCAN26 (zinc finger and SCAN domain containing 26)
- HNRNPA1P1 (heterogeneous nuclear ribonucleoprotein A1 pseudogene 1)
- HIP1 (huntingtin interacting protein 1)
- BLK (BLK proto-oncogene, Src family tyrosine kinase)
- CLDN10 (claudin 10)
- ZNF112 (zinc finger protein 112)
- MUC21 (mucin 21, cell surface associated)
- LAMC2 (laminin subunit gamma 2)
- DLG2 (discs large MAGUK scaffold protein 2)
- UBE2L3 (ubiquitin conjugating enzyme E2 L3)
- LEF1 (lymphoid enhancer binding factor 1)
- AUH (AU RNA binding methylglutaconyl-CoA hydratase)
- NTNG2 (netrin G2)
- LY6G6C (lymphocyte antigen 6 family member G6C)
- IRF5 (interferon regulatory factor 5)
- POLR1H (RNA polymerase I subunit H)
- NEGR1 (neuronal growth regulator 1)
- OR4A15 (olfactory receptor family 4 subfamily A member 15)
- NAALADL2 (N-acetylated alpha-linked acidic dipeptidase like 2)
- TMC2 (transmembrane channel like 2)
- HSPA1B (heat shock protein family A (Hsp70) member 1B)
- SKIC2 (SKI2 subunit of superkiller complex)
- HCG9 (HLA complex group 9)
- HECW1 (HECT, C2 and WW domain containing E3 ubiquitin protein ligase 1)
- SRCIN1 (SRC kinase signaling inhibitor 1)
- CYP1B1 (cytochrome P450 family 1 subfamily B member 1)
- PLXNA4 (plexin A4)
- RNF39 (ring finger protein 39)
- PUM1 (pumilio RNA binding family member 1)
- PVT1 (Pvt1 oncogene)
- CTNNA3 (catenin alpha 3)
- TSPAN11 (tetraspanin 11)
- VWA7 (von Willebrand factor A domain containing 7)

Gene set: Lupus Erythematosus, Systemic
A chronic, relapsing, inflammatory, and often febrile multisystemic disorder of connective tissue, characterized principally by involvement of the skin, joints, kidneys, and serosal membranes. It is of unknown etiology, but is thought to represent a failure of the regulatory mechanisms of the autoimmune system. The disease is marked by a wide range of system dysfunctions, an elevated erythrocyte sedimentation rate, and the formation of LE cells in the blood or bone marrow. (Experimental Factor Ontology, EFO_0002690)
